DCBLD1 (Homo sapiens): relations recorded in curated interaction databases

DCBLD1 interacts with CDC42 (BioGRID) [PMID 31871319]; CDH16 (BioGRID) [PMID 33961781]; CFTR (IntAct) [PMID 36012204]; CLEC12B (BioGRID) [PMID 33961781]; CRK (BioGRID) [PMID 33961781]; DDX39A (BioGRID) [PMID 32393512]; DTX2 (BioGRID) [PMID 35198878]; FAM234A (BioGRID) [PMID 33961781]; HLA-DPA1 (IntAct/BioGRID) [PMID 26186194, 28514442, 33961781]; HRAS (IntAct/BioGRID) [PMID 30194290]; KCNJ2 (IntAct) [PMID 32541000]; KCNK3 (IntAct) [PMID 36012204]; KRAS (IntAct/BioGRID) [PMID 30194290, 30639242, 34079125]; NRAS (IntAct/BioGRID) [PMID 30194290]; PCDH12 (IntAct/BioGRID) [PMID 28514442, 33961781]; PDIA3 (IntAct/BioGRID) [PMID 17170699]; RAB2A (BioGRID) [PMID 34079125]; RAC1 (BioGRID) [PMID 31871319]; RAC2 (BioGRID) [PMID 31871319]; RAC3 (BioGRID) [PMID 31871319]; RHOA (BioGRID) [PMID 31871319]; RHOB (BioGRID) [PMID 31871319]; RHOC (BioGRID) [PMID 31871319]; RHOD (BioGRID) [PMID 31871319]; RHOF (BioGRID) [PMID 31871319].
DCBLD1 interacts with RHOG (BioGRID) [PMID 31871319]; RHOH (BioGRID) [PMID 31871319]; RHOJ (BioGRID) [PMID 31871319]; RYK (BioGRID) [PMID 33961781]; TGOLN2 (BioGRID) [PMID 35696571]; TNFSF8 (IntAct/BioGRID) [PMID 28514442, 33961781].